GO term: regulation of mitotic recombination
Species: Aspergillus nidulans FGSC A4
Database: Gene Ontology annotations
Description: Any process that modulates the frequency, rate or extent of DNA recombination during mitosis.
Identifier: GO:0000019
Parent terms: is a regulation of DNA recombination
Regulates: regulates mitotic recombination
Child terms with annotated genes: positive regulation of mitotic recombination (1)
Aspect: biological process
Evidence codes: IEA electronic annotation

Genes annotated directly (2):
- ANIA_00253 (DNA topoisomerase 1): involved in, IEA
- ANIA_09436 (TFIIH/NER complex ATP-dependent 5'-3' DNA helicase subunit RAD3): involved in, IEA
